Antechinus flavipes: curated Gene Ontology annotations
Source: UniProt-GOA
Evidence codes: ISS sequence or structural similarity

mitochondrial inner membrane (cellular component, GO:0005743)
- MT-CYB (Cytochrome b): located in, ISS
